Organism: Candidozyma auris
Source: Gene Ontology annotations
Aspect: biological process
Evidence codes: IEA electronic annotation

Genes annotated directly (1):
- CJI97_005101: acts upstream of or within, IEA

GO term: dTMP biosynthetic process
The chemical reactions and pathways resulting in the formation of dTMP, deoxyribosylthymine monophosphate (2'-deoxyribosylthymine 5'-phosphate).
Identifier: GO:0006231
Synonyms: dTMP anabolism; dTMP biosynthesis; dTMP formation; dTMP synthesis
Parent terms: is a pyrimidine deoxyribonucleoside monophosphate biosynthetic process; is a pyrimidine deoxyribonucleotide biosynthetic process; is a dTMP metabolic process
